Gene list: regulation of peptidase activity
Species: Homo sapiens
Database: Harmonizome dataset GO Biological Process Annotations 2025
Description: Any process that modulates the frequency, rate or extent of peptidase activity, the hydrolysis of peptide bonds within proteins. (Gene Ontology, GO_0052547)
Link: http://amigo.geneontology.org/amigo/term/GO:0052547
Set type: biological process
Association: gene-biological process associations from curated gene annotations
Measurement: association by literature curation

Genes (16):
A2ML1, ATP13A2, CST3, CSTA, CSTB, CTSH, ECM1, EPPIN, FURIN, MAPK12, NRDC, PRSS22, RCN3, SERPINB3, SERPINB4, SVBP
